Organism: Drosophila melanogaster
Source: Gene Ontology annotations
Aspect: cellular component
Evidence codes: IBA biological aspect of ancestor

Genes annotated directly (1):
- CG14805 (uncharacterized protein): part of, IBA

GO term: rixosome complex
A conserved RNA endonuclease complex required for spreading and epigenetic inheritance of heterochromatin. The rixosome contains six unique subunits: three structural subunits (Crb3, Rix1, and Ipi1) which form the core of the complex, and three catalytic subunits (the endonuclease Las1, the polynucleotide kinase Grc3, and the AAA-type ATPase Mdn1), which are involved in the processing of ribosomal RNA precursors. All subunits are essential for viability and are conserved from yeast to mammals, including humans.
Identifier: GO:0120330
Parent terms: is a endoribonuclease complex
